Set: regulation of cellular catabolic process (GO:0031329)
Species: Danio rerio
Database: FishEnrichr library GO Biological Process 2018
Set type: genes annotated to a Gene Ontology biological process

Genes (26):
cisd2 depdc5 dram1 dram2b etfa mtm1 mtmr14 rptor rraga rragca rragcb rragd si:dkey-228d14 sqstm1 sting1 stk11 tmem150aa tmem150ab tmem150b tmem150c tysnd1 ulk1b ulk2 usp10 usp13
zgc:154058
